Organism: Saccharomyces cerevisiae S288C
Source: Gene Ontology annotations
Aspect: biological process
Evidence codes: IBA biological aspect of ancestor; IDA direct assay; IEA electronic annotation; IMP mutant phenotype

Genes annotated directly (4):
- SEN34 (tRNA splicing endonuclease subunit SEN34): involved in, IDA PMID:9200603; IMP PMID:9200603; IEA; IBA
- SEN15 (Sen15p): involved in, IDA PMID:9200603; IEA; IBA
- SEN2 (tRNA splicing endonuclease subunit SEN2): involved in, IMP PMID:2182322; IDA PMID:9200603; IBA
- SEN54 (tRNA splicing endonuclease subunit SEN54): involved in, IDA PMID:9200603; IBA

Complexes and other annotated entities (1):
- tRNA-intron endonuclease complex: involved in, IDA PMID:9200603

GO term: tRNA-type intron splice site recognition and cleavage
RNA processing that begins when the tertiary structure of a tRNA type intron is recognized, and ends when the endonucleolytic cleavage of the RNA at both the 5' and 3' splice sites occurs.
Identifier: GO:0000379
Parent terms: is a RNA processing; part of tRNA splicing, via endonucleolytic cleavage and ligation
